Organism: Homo sapiens
Source: GenCC gene-disease validity submissions

Genes (2):
- ARL11 (ARF like GTPase 11): limited (autosomal dominant, PanelApp Australia)
- MCM9 (minichromosome maintenance 9 homologous recombination repair factor): strong (autosomal recessive, PanelApp Australia) PMID:25480036 PMID:26771056

Disease: hereditary neoplastic syndrome
Identifier: MONDO:0015356
